Organism: Homo sapiens
Source: miEAA, miRTarBase mature

microRNAs (71):
hsa-miR-3194-5p, hsa-miR-4639-5p, hsa-miR-20a-5p, hsa-miR-520c-3p, hsa-miR-568, hsa-miR-106a-5p, hsa-miR-519d-3p, hsa-miR-4726-5p, hsa-miR-4264, hsa-miR-520a-3p, hsa-miR-4742-3p, hsa-miR-1324, hsa-miR-3686, hsa-miR-4733-3p, hsa-miR-8059, hsa-miR-520e-3p, hsa-miR-623, hsa-miR-6780b-3p, hsa-miR-6784-3p, hsa-miR-6802-3p, hsa-miR-302c-3p, hsa-miR-548c-3p, hsa-miR-29a-3p, hsa-miR-122-5p, hsa-miR-20b-5p,
hsa-miR-455-3p, hsa-miR-17-5p, hsa-miR-922, hsa-miR-194-3p, hsa-miR-6849-3p, hsa-miR-302e, hsa-miR-634, hsa-miR-4662a-5p, hsa-miR-1292-5p, hsa-miR-302a-3p, hsa-miR-6858-3p, hsa-miR-373-3p, hsa-miR-4796-3p, hsa-miR-6793-3p, hsa-miR-142-5p, hsa-miR-372-3p, hsa-miR-526b-3p, hsa-miR-188-5p, hsa-miR-4519, hsa-miR-3609, hsa-miR-6866-3p, hsa-miR-4530, hsa-miR-361-3p, hsa-miR-6895-5p, hsa-miR-302b-3p,
hsa-miR-302d-3p, hsa-miR-548ah-5p, hsa-miR-4780, hsa-miR-124-3p, hsa-miR-605-5p, hsa-miR-29b-3p, hsa-miR-4471, hsa-miR-4676-5p, hsa-miR-575, hsa-miR-1910-5p, hsa-miR-5590-3p, hsa-miR-29c-3p, hsa-miR-520b-3p, hsa-miR-520d-3p, hsa-miR-106b-5p, hsa-miR-6862-3p, hsa-miR-298, hsa-miR-93-5p, hsa-miR-5197-3p, hsa-miR-340-5p, hsa-miR-4640-5p

microRNA set: DUSP2
